# hydrolase activity, hydrolyzing N-glycosyl compounds

Organism: Candidozyma auris
Source: Gene Ontology annotations
Aspect: molecular function
Evidence codes: IEA electronic annotation

Catalysis of the hydrolysis of any N-glycosyl bond.

Genes annotated directly (3):
- B9J08_005178: enables, IEA
- B9J08_005496: enables, IEA
- CJI97_005578: enables, IEA

Further genes annotated to more specific terms (4):
- B9J08_002890
- B9J08_002385
- CJI97_000052
- CJI97_005338

Identifier: GO:0016799
Parent terms: is a hydrolase activity, acting on glycosyl bonds
Child terms with annotated genes: DNA N-glycosylase activity (5)
